# Myeloid dendritic cell, Lung

Organism: Homo sapiens
Source: CellMarker 2.0
Tissue: Lung
Condition: normal

Marker genes (20):
- ITGA4 (integrin subunit alpha 4): company (PMID )
- CCR7 (C-C motif chemokine receptor 7): reported as CD197; company (PMID )
- ITGAM (integrin subunit alpha M): company (PMID )
- PDCD1LG2 (programmed cell death 1 ligand 2): reported as CD273; company (PMID )
- CD1C (CD1c molecule): company (PMID )
- F4/80: company (PMID )
- CD80 (CD80 molecule): company (PMID )
- CD4 (CD4 molecule): company (PMID )
- MHC Class II: company (PMID )
- CD209 (CD209 molecule): company (PMID )
- HLA-DR: company (PMID )
- CD1B (CD1b molecule): company (PMID )
- CD1A (CD1a molecule): company (PMID )
- CD83 (CD83 molecule): company (PMID )
- ITGAX (integrin subunit alpha X): company (PMID )
- CD40 (CD40 molecule): company (PMID )
- CD86 (CD86 molecule): company (PMID )
- LY75 (lymphocyte antigen 75): reported as CD205; company (PMID )
- CD207 (CD207 molecule): company (PMID )
- NRP1 (neuropilin 1): reported as CD304; company (PMID )

Cell Ontology: CL:0000782
